TG(18:0/22:2(13Z,16Z)/22:2(13Z,16Z))
Homo sapiens, Harmonizome dataset HMDB Metabolites of Enzymes

Link: http://www.hmdb.ca/metabolites/HMDB45225
Set type: metabolite
Association: protein-metabolite associations by manual literature curation
Measurement: association by literature curation

Genes (34):
MOGAT3, LIPF, CPT2, PNLIPRP1, MTTP, LIPA, APOB, P4HB, CEL, LPL, LIPC, CPT1A, DGAT2, MOGAT1, SLC27A1, DGAT1, APOE, APOA5, APOC3, CPT1B, PNLIP, LIPG, PNPLA3, PNLIPRP2, LIPE,
MGLL, CD36, PNPLA4, APOA4, APOA1, CETP, MOGAT2, CES1, PLB1
